# MP_ABNORMAL_INFRAHYOID_MUSCLE_MORPHOLOGY

Organism: Mus musculus
Source: MSigDB 2026.2.Mm, Mammalian Phenotype Ontology

any structural anomaly of any of the four paired muscles located in the anterior neck below the hyoid bone, within the muscular triangle; these muscles are long and flat in shape, similar to a belt or strap, and are responsible for depressing the hyoid during swallowing; they either originate from or insert on to the hyoid bone and include the sternohyoid, sternothyroid, thyrohyoid and omohyoid muscles

Members (18):
Sh3pxd2a, Trappc9, Cbx6, Mybphl, B9d2, Syt1, Npat, Actn4, Nsun2, Psph, Pdzk1, Ssr2, Morc2a, Tulp4, 4933434E20Rik, Zmynd11, H13, Xpnpep1

Exact source: MP:0013966
